Disease: Circadian Rhythms
Species: Homo sapiens
Database: DisGeNET, all sources
UMLS: C0008810
Class: Organism Function

Score 0.1 to 0.3 (45):
ACYP2, BLK, CLN5, HCRTR2, NRG1, MEIS1, MSRA, PLCL1, PRKCD, RGS16, RNASEL, ROBO2, NOL4, PER2, VAMP3, RNF10, PATJ, SLC25A17, IL1RAPL1, TNRC6B, NFASC, CA14, ERC2, FBXL3, SFMBT1,
RASD1, ASB1, MTRF1L, EXD3, ARHGAP15, BOLL, C1orf54, WDCP, LIN52, RNF157, RFTN2, CPNE8, LINC01107, PHACTR1, FAM185A, MFSD2B, CASC16, LINC01128, LINC01470, LINC02840
